Organism: Homo sapiens
Source: ChEA3 tissue library, pancreas
Content: genes co-expressed with the factor in samples of this tissue

Co-expressed genes (300):
RP11-203P23.2, TDGP1, RTL3, NRROS, THSD1, RAB27B, DNAJC2, RP11-819M15.2, APOBEC3C, GINS4, CTD-2516K3.3, CCNHP1, SH3KBP1, NR2F1, SLC6A12, RP11-77K12.1, DCAF8L2, RPL17P22, GNAL, APOBEC3G, CASS4, LEF1, ME2, HK2P1, RIMS3,
AC104843.3, ZAP70, LOC102723475, NFAM1, DOCK11, NDUFV3, AC021021.1, LIX1L, HOXB8, RPS10P21, RP11-641D5.1, XIRP2, LMNTD1, RP11-3J10.7, GATA1, RASL10B, ANKIB1, RPL7P30, MRPL50P1, AC009302.2, RP11-1037D22.1, KRTAP6-2, SLC26A10P, RPL24P7, RP11-185J20.2,
APOBEC3F, SNRPGP2, TRDC, RP11-78H18.2, PRR9, RP11-82O2.2, OR4N4, OGFRL1, RP11-413N13.1, ANKRD26P3, KIF21B, PEX1, YBX1, CCDC15, RP11-294C11.7, NF1P9, DDX50P2, IGHVIII-20-2, RP11-137J7.3, FLT3LG, TCAP, APOBEC3H, RP11-294C11.11, ZKSCAN7P1, CTD-2233C11.3,
OR4N3P, POLN, LIX1, NKD1, SDAD1P4, NF1P2, CSN1S2AP, AC007919.18, NF1P1, ATP5PDP2, PRR27, RP11-603B24.1, RP11-810K23.9, OR11J5P, RP11-810K23.10, AC136896.2, ANKRD20A11P, RP11-546M4.1, ARMC10P1, ENPP3, CSN2, ERC2, MUCL1, STATH, EBF3,
PAGE4, BTF3L4P3, AFF3, TMEM114, RP11-321A17.3, FGF3, RP11-545E8.1, CTB-95D12.1, CCN3, ASNSP6, UCP1, KRTAP6-3, HRH3, SLC5A3, KMT2E, UACA, AC171558.1, ZKSCAN5, APBA2, CTC-447K7.1, AC079776.4, RUNX2, DNAH9, CBY2, SEMA6B,
APCDD1, ZPR1, CYP51A1P3, DKK4, SMPX, SYT6, CEP112, KIF20B, FAM78A, TPM3P8, KCNJ5, ATP5PBP2, AC136352.3, RP4-718P11.1, TRDJ4, SNRPEP4, C20orf204, STARD3, GPSM2, APOBEC3D, SELENBP1, DEF6, PDE2A, OR11K1P, AXIN2,
RP11-761N21.2, AP000936.1, RBFOX1, RP11-144C9.1, GPR15, RGS13, UBE2V1P11, RSU1P1, HMMR, RP11-681N23.1, OR7E101P, CNTRL, NKX2-5, GRIK4, RPL6P2, NDFIP1P1, HSPA12A, ANP32BP3, STARD8, OSR1, SEMA3A, VTA1P1, RP11-382N13.3, RP11-290L7.3, CHRNA6,
SLC45A2, MTND5P40, ALG1L13P, SUPT16HP1, PSIP1, GAS1, TFAP2A, YBX1P1, CWF19L2, PLCZ1, ZNF302, SFRP1, ODAM, RP11-466H18.1, RP4-609E1.2, CKS1BP3, RPL13AP5, ARMC10, CLDN5, RPS7P14, SDR42E1P1, AC008753.3, PRPS2, TPTE2P3, C11orf98P1,
ACAP1, RP11-200A13.3, RPS17P5, PRPF40A, OLFM3, RP11-495P10.4, HTR6, KRTAP22-2, RP11-928F19.3, RP11-11L12.2, TRAJ58, AP1S1, PLEKHA3P1, TMEM132C, CNTLN, RP4-655L22.5, PDAP1, ROBO3, CYCSP45, CPNE6, PPIAP9, PRKX, RP11-1036F1.1, CHCHD4P2, NBPF20,
HPS4, TBXT, RP11-75N20.2, RP11-570P14.1, HSPE1P3, CCDC77, PIK3CD, RP4-742C19.12, RP11-627D16.2, DDX10, DEFB136, FAM133B, CA4, CHCHD4P4, GTPBP10, FOXD2, RBM17P3, HMGB1P10, KCNA10, TRHDE, ATP5PBP5, RP11-10G12.1, TCEA1P2, RP11-665E10.3, SNTB2,
RP11-1094M14.8, RPL12P48, KRTAP21-1, TRIM60P19, NOC3L, ALG1L7P, CEP78, COL6A4P1, PRRX2, KCNIP3, HIVEP3, PDP2, RP11-378I6.2, CRYGN, RTTN, GARNL3, IQCH, TNFRSF1B, ARRB2, GRIA1, PSPC1P1, CTD-2218K11.3, KLK5, SHOX2, RP11-329A14.1,
ADTRP, KCNH3, HSD17B1P1, CDK15, AL031664.1, ESF1, RP11-728K20.1, JAM2, RP11-82H13.2, RP11-315O8.1, RPL23AP69, RUMY3, TATDN2P3, AC016712.2, TAF4B, RCAN1, PRAC2, LAPTM5, ROBO4, AC073063.10, ZNF121, PGBDF, CHD1, DHTKD1, FKBP4P2

Transcription factor: TCF7 (transcription factor 7)
